BRIP1
Homo sapiens, Enrichr library BioPlex 2017

Set type: proteins that physically interact with the named protein or belong to its complex
Resource: http://bioplex.hms.harvard.edu/

Genes (17):
AVIL, CARNMT1, CRTAC1, CRYL1, DOCK5, FHL3, GATD1, GFOD1, IL17RA, LIPH, LYPD4, NCAPH2, POMK, RAD51D, TULP2, VAPB, VWA5A
